GO0003383 apical constriction
Mus musculus, miEAA, miRWalk GO mature

microRNAs (3):
mmu-let-7b-5p, mmu-miR-17-5p, mmu-miR-148a-3p
